# male germ cell nucleus

Organism: Homo sapiens
Source: Harmonizome dataset COMPARTMENTS Text-mining Protein Localization Evidence Scores
Set type: cellular component
Association: protein-cellular component associations from automated text-mining of biomedical literature
Measurement: association by text-mining

The nucleus of a male germ cell, a reproductive cell in males. (Gene Ontology, GO_0001673)

Genes (7):
SPAG16 ACR LIG1 UNG LIG3 TFPI LIG4
